Cell type: Op2, Olfactory bulb
Species: Danio rerio
Database: singleCellBase
Papers: Fgfr3 Is a Positive Regulator of Osteoblast Expansion and Differentiation During Zebrafish Skull Vault Development
Tissue: Olfactory bulb

Markers, PMID 32379366 (3):
mki67, cdk1, pcna
